Phenotype: increased transforming growth factor beta level
Species: Mus musculus
Database: Mouse Genome Informatics, Mammalian Phenotype annotations of single-gene genotypes
Description: greater concentration of a paracrine growth factor that has a potential role in embryonic development, cellular differentiation, hormone secretion, and immune function
Identifier: MP:0008837
Synonyms: increased bone-derived transforming growth factor level; increased milk growth factor level; increased platelet transforming growth factor level; increased TGF-beta level; increased TGFbeta level
Parent terms: is a abnormal transforming growth factor beta level; is a increased protein level

Genes whose perturbation gives this phenotype (7):
- Abcb4 (ATP-binding cassette, sub-family B member 4): Abcb4<tm1Bor>/Abcb4<tm1Bor> PMID:23545228
- Dmd (dystrophin, muscular dystrophy): Dmd<mdx>/Dmd<mdx> PMID:17668421
- Grem2 (gremlin 2, DAN family BMP antagonist): Grem2<tm1Akh>/Grem2<tm1Akh> PMID:27283840
- Il4ra (interleukin 4 receptor, alpha): Il4ra<tm1Fbb>/Il4ra<tm1Fbb> PMID:18220315
- Itgb3 (integrin beta 3): Itgb3<tm1Hyn>/Itgb3<tm1Hyn> PMID:15654327
- Lrrc25 (leucine rich repeat containing 25): Lrrc25<em1Cya>/Lrrc25<em1Cya> PMID:30340835
- Slpi (secretory leukocyte peptidase inhibitor): Slpi<tm1Smw>/Slpi<tm1Smw> PMID:11017147
